# familial adenomatous polyposis

Organism: Homo sapiens
Source: Alliance of Genome Resources disease annotations
Evidence codes: IAGP association of genotype and phenotype; IEA electronic annotation; IEP expression pattern

An intestinal disease that is characterized by predisposition to colon cancer.

Associated genes (12):
- TPTEP2-CSNK1E (TPTEP2-CSNK1E readthrough): implicated via orthology, IEA based on HRR25 (Sce)
- IHH (Indian hedgehog signaling molecule): marker, IEP PMID:25307863
- CSNK1D (casein kinase 1 delta): implicated via orthology, IEA based on HRR25 (Sce)
- CSNK1A1 (casein kinase 1 alpha 1): implicated via orthology, IEA based on HRR25 (Sce)
- RNF43 (ring finger protein 43): implicated, IAGP
- MUTYH (mutY DNA glycosylase): implicated, IAGP PMID:11818965
- CSNK1E (casein kinase 1 epsilon): implicated via orthology, IEA based on HRR25 (Sce)
- MIR155 (microRNA 155): marker, IEP PMID:30072583
- AXIN2 (axin 2): marker, IEP PMID:11809809
- PLCG1 (phospholipase C gamma 1): marker, IEP PMID:8174133
- CSNK1A1L (casein kinase 1 alpha 1 like): implicated via orthology, IEA based on HRR25 (Sce)
- APC (APC regulator of Wnt signaling pathway): implicated via orthology, IEA based on Apc (Mmu), Apc (Rno), apc (Dre)

Further genes annotated to more specific terms (4):
APC2 BMPR1A MSH3 NTHL1

Identifier: DOID:0050424
Synonyms: adenomatous colonic polyposis; adenomatous intestinal polyposis; adenomatous polyposis coli; Adenomatous Polyposis Colus; Adenomatous Polyposis of the Colon; APC
Parent terms: is a autosomal genetic disease; is a Cronkhite-Canada syndrome; is a Adenomatous Polyps; is a Hereditary Neoplastic Syndromes; is a Colorectal Neoplasms
Child terms with annotated genes: familial adenomatous polyposis 1 (2); familial adenomatous polyposis 2 (1); familial adenomatous polyposis 3 (1); familial adenomatous polyposis 4 (1); hereditary desmoid disease (1); hereditary mixed polyposis syndrome (1)
